Organism: Homo sapiens
Source: Harmonizome dataset HPO Gene-Disease Associations
Set type: phenotype
Association: gene-phenotype associations by mapping disease genes to disease phenotypes
Measurement: association by data aggregation

Genes (25):
ABCA1 AIFM1 CCT5 ELP1 FBN1 FLII GJB1 H19 HDAC4 IGF2 KCNQ1OT1 LIFR MFN2 MPV17 NDN NGF NTRK1 OPA1 PRPS1 RAI1 SCN11A SCN9A SHANK3 SNRPN WFS1

Set: abnormality of pain sensation
Pain is an unpleasant sensation that can range from mild, localized discomfort to agony, whereby the physical part of pain results from nerve stimulation and is often accompanied by an emotional component. This term groups abnormalities in pain sensation presumed to result from abnormalities related to the specific nerve fibers that carry the pain impulses to the brain. (Human Phenotype Ontology, HP_0010832)
Link: http://compbio.charite.de/hpoweb/showterm?id=HP:0010832
